Regulatory T cell - Lymph Node
Homo sapiens, Enrichr library HuBMAP ASCTplusB augmented 2022

Set type: marker genes of a cell type
Resource: https://hubmapconsortium.github.io/ccf-asct-reporter/

Genes (102):
- ANKRD55 (ankyrin repeat domain 55)
- BTG2 (BTG anti-proliferation factor 2)
- CCL20 (C-C motif chemokine ligand 20)
- CCND2 (cyclin D2)
- CCR4 (C-C motif chemokine receptor 4)
- CCR7 (C-C motif chemokine receptor 7)
- CCR8 (C-C motif chemokine receptor 8)
- CD247 (CD247 molecule)
- CD28 (CD28 molecule)
- CD3E (CD3 epsilon subunit of T-cell receptor complex)
- CD3G (CD3 gamma subunit of T-cell receptor complex)
- CD4 (CD4 molecule)
- CD40LG (CD40 ligand)
- CD5 (CD5 molecule)
- CD69 (CD69 molecule)
- CSF1 (colony stimulating factor 1)
- CTLA4 (cytotoxic T-lymphocyte associated protein 4)
- CYTIP (cytohesin 1 interacting protein)
- DUSP5 (dual specificity phosphatase 5)
- EGR2 (early growth response 2)
- EGR3 (early growth response 3)
- ETV7 (ETS variant transcription factor 7)
- FASLG (Fas ligand)
- FGL2 (fibrinogen like 2)
- FHIT (fragile histidine triad diadenosine triphosphatase)
- FOXP3 (forkhead box P3)
- GADD45B (growth arrest and DNA damage inducible beta)
- GEM (GTP binding protein overexpressed in skeletal muscle)
- GPR171 (G protein-coupled receptor 171)
- HLA-E (major histocompatibility complex, class I, E)
- HRH2 (histamine receptor H2)
- ICOS (inducible T cell costimulator)
- IFI27 (interferon alpha inducible protein 27)
- IL12RB2 (interleukin 12 receptor subunit beta 2)
- IL2 (interleukin 2)
- IL2RA (interleukin 2 receptor subunit alpha)
- IL2RB (interleukin 2 receptor subunit beta)
- IL2RG (interleukin 2 receptor subunit gamma)
- IL4R (interleukin 4 receptor)
- IL6R (interleukin 6 receptor)
- IL6ST (interleukin 6 cytokine family signal transducer)
- IL7R (interleukin 7 receptor)
- IRF8 (interferon regulatory factor 8)
- ITGB2 (integrin subunit beta 2)
- ITK (IL2 inducible T cell kinase)
- ITM2A (integral membrane protein 2A)
- JAK3 (Janus kinase 3)
- JUNB (JunB proto-oncogene, AP-1 transcription factor subunit)
- KCNK5 (potassium two pore domain channel subfamily K member 5)
- KLRB1 (killer cell lectin like receptor B1)
- LCP2 (lymphocyte cytosolic protein 2)
- LEF1 (lymphoid enhancer binding factor 1)
- MAF (MAF bZIP transcription factor)
- NOD2 (nucleotide binding oligomerization domain containing 2)
- NR4A1 (nuclear receptor subfamily 4 group A member 1)
- NR4A3 (nuclear receptor subfamily 4 group A member 3)
- OSM (oncostatin M)
- PDCD1 (programmed cell death 1)
- PER1 (period circadian regulator 1)
- PIM1 (Pim-1 proto-oncogene, serine/threonine kinase)
- PIM2 (Pim-2 proto-oncogene, serine/threonine kinase)
- PLCL1 (phospholipase C like 1 (inactive))
- PRDM1 (PR/SET domain 1)
- RASGRF2 (Ras protein specific guanine nucleotide releasing factor 2)
- SAMSN1 (SAM domain, SH3 domain and nuclear localization signals 1)
- SGK1 (serum/glucocorticoid regulated kinase 1)
- SH2D1A (SH2 domain containing 1A)
- SIRPG (signal regulatory protein gamma)
- SLA (Src like adaptor)
- SLAMF1 (signaling lymphocytic activation molecule family member 1)
- SOCS3 (suppressor of cytokine signaling 3)
- STAT4 (signal transducer and activator of transcription 4)
- STAT6 (signal transducer and activator of transcription 6)
- TCF7 (transcription factor 7)
- THEMIS (thymocyte selection associated)
- TIAM1 (TIAM Rac1 associated GEF 1)
- TNFAIP3 (TNF alpha induced protein 3)
- TNFRSF1B (TNF receptor superfamily member 1B)
- TNFRSF4 (TNF receptor superfamily member 4)
- TNFRSF9 (TNF receptor superfamily member 9)
- TNFSF8 (TNF superfamily member 8)
- TRAT1 (T cell receptor associated transmembrane adaptor 1)
- TRAV12-1 (T cell receptor alpha variable 12-1)
- TRAV12-2 (T cell receptor alpha variable 12-2)
- TRAV12-3 (T cell receptor alpha variable 12-3)
- TRAV13-1 (T cell receptor alpha variable 13-1)
- TRAV13-2 (T cell receptor alpha variable 13-2)
- TRAV17 (T cell receptor alpha variable 17)
- TRAV21 (T cell receptor alpha variable 21)
- TRAV29DV5 (T cell receptor alpha variable 29/delta variable 5)
- TRAV4 (T cell receptor alpha variable 4)
- TRAV5 (T cell receptor alpha variable 5)
- TRAV8-1 (T cell receptor alpha variable 8-1)
- TRAV8-2 (T cell receptor alpha variable 8-2)
- TRAV8-3 (T cell receptor alpha variable 8-3)
- TRAV8-4 (T cell receptor alpha variable 8-4)
- TRAV8-6 (T cell receptor alpha variable 8-6)
- TRBC1 (T cell receptor beta constant 1)
- TRBV19 (T cell receptor beta variable 19)
- TRBV20-1 (T cell receptor beta variable 20-1)
- TRBV7-2 (T cell receptor beta variable 7-2)
- UBASH3A (ubiquitin associated and SH3 domain containing A)
